Gene set: LINC02563
Species: Homo sapiens
Database: Enrichr library lncHUB lncRNA Co-Expression
Set type: genes whose expression correlates most with the named gene across public RNA-seq samples
Resource: https://amp.pharm.mssm.edu/lnchub/

Genes (100):
PROSER1 FERMT1 MISP NR1I2 LY6G6E EPS8L3 EEF1B2 GPR35 ATP10B UTP14A CDK8 SCML1 CCL24 TPRN TRABD2A SLC35E4 ADAP1 CDHR1 CDX2 CPNE7 SRPK1 EPHB2 POF1B AKAP1 LHFPL5
FUT5 PRELID3B FUT3 GUCY2C R3HDML VIL1 NEK3 BCL2L14 CASP6 ANKRD40CL GPX2 HNF4A SMAGP COX19 LLGL2 RUBCNL SLC26A6 IL22RA1 RNF43 PRR15L ANO9 LY6G6F PLCB4 ENGASE B3GNT3
DPEP1 MAGEB17 HUNK CDH17 NOXO1 CAPN10 TLDC2 BMP4 PPP1R14D NKD1 NFE2L3 SPMIP10 ZDHHC6 FAM3D ANKS4B EPCAM CEMIP TRAF5 CLRN3 USH1C ENTPD6 GPA33 AXIN2 SPIRE2 ETS2
C5orf52 CDX1 POFUT1 EDAR HEPH TMEM89 ACSL5 PTPRO EPHB3 SATB2 ASCL2 REPIN1 MYO7B AHCY NOX1 CDCA7 GAL3ST2 LY6G6D SLC12A2 CFTR CEACAM5 TMEM63A MARS2 RPIA PDSS1
